Organism: Arabidopsis thaliana
Source: Gene Ontology annotations
Aspect: biological process
Further genes annotated only to more specific terms: 1895
Evidence codes: IBA biological aspect of ancestor; IEA electronic annotation

Genes annotated directly: involved in, IBA (21):
- AT1G02210 (NAC (No Apical Meristem) domain transcriptional regulator superfamily protein)
- ATAF1 (NAC (No Apical Meristem) domain transcriptional regulator superfamily protein)
- ATAF2 (NAC (No Apical Meristem) domain transcriptional regulator superfamily protein)
- CYP78A10 (cytochrome P450, family 78, subfamily A, polypeptide 10)
- CYP78A5 (cytochrome P450, family 78, subfamily A, polypeptide 5)
- CYP78A6 (cytochrome P450, family 78, subfamily A, polypeptide 6)
- CYP78A7 (cytochrome P450, family 78, subfamily A, polypeptide 7)
- CYP78A8 (cytochrome P450, family 78, subfamily A, polypeptide 8)
- CYP78A9 (cytochrome p450 78a9)
- NAC019 (NAC domain containing protein 19)
- NAC025 (NAC domain containing protein 25)
- NAC032 (NAC domain containing protein 32)
- NAC047 (NAC domain containing protein 47)
- NAC084 (NAC domain containing protein 84)
- NAC088 (NAC domain containing protein 88)
- NAC102 (NAC domain containing protein 102)
- NAC2 (NAC domain containing protein 2)
- NAC3 (NAC domain containing protein 3)
- NAM (NAC (No Apical Meristem) domain transcriptional regulator superfamily protein)
- NAP (NAC-like, activated by AP3/PI)
- RD26 (NAC (No Apical Meristem) domain transcriptional regulator superfamily protein)

Genes annotated directly: involved in, IEA (38):
- CLE16 (CLAVATA3/ESR-RELATED 16)
- MYB23 (myb domain protein 23)
- MBD9 (methyl-CPG-binding domain 9)
- CPC (Homeodomain-like superfamily protein)
- CPL3
- MYB0 (myb domain protein 0)
- ETC1 (Homeodomain-like superfamily protein)
- MYB66 (myb domain protein 66)
- AT3G14067 (Subtilase family protein)
- CLE17 (CLAVATA3/ESR-RELATED 17)
- CRY2 (cryptochrome 2)
- MEE34 (Mov34/MPN/PAD-1 family protein)
- CRY1 (cryptochrome 1)
- AT3G14240 (Subtilase family protein)
- WOX13 (WUSCHEL related homeobox 13)
- AT4G02750 (Tetratricopeptide repeat (TPR)-like superfamily protein)
- WOX14 (WUSCHEL related homeobox 14)
- JMJ14 (JUMONJI 14)
- AT1G56690 (Pentatricopeptide repeat (PPR) superfamily protein)
- AT2G05920 (Subtilase family protein)
- BRM (transcription regulatory protein SNF2)
- MEE27 (Transcription factor jumonji (jmj) family protein / zinc finger (C5HC2 type) family protein)
- NOF1 (U3 small nucleolar RNA-associated protein)
- AT1G32415 (pentatricopeptide (PPR) repeat-containing protein)
- CLE22 (CLAVATA3/ESR-RELATED 22)
- WOX4 (WUSCHEL related homeobox 4)
- WOX11 (WUSCHEL related homeobox 11)
- ARA12 (Subtilase family protein)
- PKDM7D (Transcription factor jumonji (jmj) family protein / zinc finger (C5HC2 type) family protein)
- CLE21 (CLAVATA3/ESR-RELATED 21)
- CYL1 (alpha-N-acetylglucosaminidase family / NAGLU family)
- WOX12 (WUSCHEL related homeobox 12)
- HMG (high mobility group)
- JMJ18 (Transcription factor jumonji (jmj) family protein / zinc finger (C5HC2 type) family protein)
- AT1G09410 (pentatricopeptide (PPR) repeat-containing protein)
- WOX8 (WUSCHEL related homeobox 8)
- HB-3
- RPN8A (RP non-ATPase subunit 8A)

GO term: system development
The process whose specific outcome is the progression of an organismal system over time, from its formation to the mature structure. A system is a regularly interacting or interdependent group of organs or tissues that work together to carry out a given biological process.
Identifier: GO:0048731
Parent terms: is a anatomical structure development; part of multicellular organism development
Child terms with annotated genes: root system development (624); shoot system development (777); reproductive system development (1157); plant organ development (1170)
